Organism: Mus musculus
Source: miEAA, miRBase Seed family mature

microRNAs (2):
- mmu-miR-299a-3p
- mmu-miR-299b-3p

microRNA set: AUGUGGG
